# regulation of Rac protein signal transduction

Organism: Dictyostelium discoideum
Source: Gene Ontology annotations
Aspect: biological process
Evidence codes: IBA biological aspect of ancestor; IDA direct assay

Any process that modulates the frequency, rate or extent of Rac protein signal transduction.

Genes annotated directly (3):
- gacG (RhoGAP domain-containing protein): involved in, IBA
- gxcA (IQ calmodulin-binding domain-containing protein): involved in, IDA PMID:15470506
- myoM (Rac guanyl-nucleotide exchange factor): involved in, IDA PMID:11208126

Identifier: GO:0035020
Parent terms: is a regulation of small GTPase mediated signal transduction
Regulates: regulates Rac protein signal transduction
